amino-acid betaine biosynthetic process
Homo sapiens, Harmonizome dataset GO Biological Process Annotations 2015

The chemical reactions and pathways resulting in the formation of any betaine, the N-trimethyl derivative of an amino acid. (Gene Ontology, GO_0006578)

Link: http://amigo.geneontology.org/amigo/term/GO:0006578
Set type: biological process

Genes (7):
- ACADM (acyl-CoA dehydrogenase medium chain)
- BBOX1 (gamma-butyrobetaine hydroxylase 1)
- SHMT1 (serine hydroxymethyltransferase 1)
- CHDH (choline dehydrogenase)
- ALDH9A1 (aldehyde dehydrogenase 9 family member A1)
- ALDH7A1 (aldehyde dehydrogenase 7 family member A1)
- TMLHE (trimethyllysine hydroxylase, epsilon)
